ETS2 (ETS proto-oncogene 2, transcription factor)
Homo sapiens, ChEA3 tissue library, heart

Content: genes co-expressed with the factor in samples of this tissue

Co-expressed genes (300):
THBD, SOCS3, ADAMTS4, IL6R, PITPNC1, CYTH1, STOM, PITPNM2, ZFP36, PLSCR1, DTX1, S1PR1, CSRNP1, APOLD1, NDRG1, DGKD, SLC43A3, CDC42EP4, BCL3, FOSL2, GPR4, BIRC3, AREG, IL3RA, LONRF3,
SH3BP2, RNF122, FAM107A, EDNRB, MCF2L, IRF1, BATF3, PLEKHG1, IL33R, SBNO2, PTGER4, CX3CL1, MAP3K14, BCL6, SPRY1, PLPP3, CEACAM1, XIRP1, STEAP4, MAP3K6, ITPRIP, CRISPLD2, GIMAP5, CXCL2, ELF1,
NAMPT, FLT1, CA13, ADGRG1, FUT1, PCDHB4, DNAH17, MX2, LRG1, DOCK6, MCL1, FES, CSF3, PRXL2C, ICOSLG, LCP2, CCL8, NOD1, GRK5, MMRN2, NFKBIA, TJP2, DUSP22, STAT3, SELE,
DIPK2B, RALGDS, ESAM, CPNE8, CD55, CBLB, OASL, AQP3, VSIG2, ADAMTS9, IL18R1, GAS7, SCARF1, SERPINB1, TACC1, CLEC1A, SOX7, SLCO4A1, GRHL1, NFIL3, GRAMD4, IRF7, HSPA1B, HIVEP3, GCH1,
EFNA1, RHOB, GLUL, PIK3R3, MOB3C, DLL1, AQP1, PCDHB16, ADGRF5, C11orf96, HSPA1A, IFNGR1, PLA1A, HVCN1, SERTAD1, TSHZ1, KLF4, ITGAX, KLF10, HLA-E, TPO, TDRD10, SLCO2A1, MYO18A, PNRC1,
SLAMF1, DNAJA4, SPARCL1, TBC1D30, CMPK2, PHF2, IZUMO1, ABCG1, ARHGEF15, ARHGEF7, PIM3, FBXW4P1, FLCN, ITGA1, NOD2, N4BP2L1, SMIM12, PTPRE, PELI1, YBX3, TNFRSF6B, ST3GAL1, RFX2, TXNIP, ZBTB21,
GIMAP6, CWC25, PARP9, SLC25A28, NFKB2, TAMALIN, TNXB, APOD, SLC12A7, TNS2, PDCL3P5, DLL4, PDE8A, CLDND1, NOS3, CPAMD8, PCSK2, SLFN11, IRF9, PDK4, A2M, GSN, ETS1, INHBB, PDE4D,
POLR3E, CCL2, TRIM69, TM2D3, CDH19, IL15RA, SUSD6, FOXO1, FAM110D, PARVB, F2RL3, PADI4, SCHIP1, MT-CYB, ESYT2, HIVEP2, SEMA3G, KL, RAMP3, MAFF, CD74, RP11-848G14.5, RP5-934G17.6, APOL3, PIGA,
DBNDD2, CEBPD, MKNK2, CDH5, ACKR1, RASIP1, SERPING1, SIK2, MAP3K3, LMBR1L, MGAT4A, SOX10, RFTN1, SAV1, BAG3, ELL2, CLMN, TGFBR3, AC255361.1, PARP14, MPZL2, ZNF394, MIDEAS, CCL4, OAS3,
CA8, CASKIN2, SEMA3B, OAS2, POU6F1, DDX5, GIMAP8, FLT4, ERG, VAPA, PHLDB1, INPP5D, EPAS1, RALGAPA2, ARAP3, SLC52A3, CXCL11, PDE12, SLC22A5, RND1, IL4R, AC093838.4, URGCP, FEM1C, IL1RN,
P2RY2, AFF1, ATP11A, EFCC1, RBMS1P1, B3GNT5, BCL7A, ETV6, PROK2, ADPRH, FHL5, ARC, GRAMD1B, SPATA13, SLC48A1, GFOD1, DCN, CRTAC1, BTNL9, CYYR1, TRIB1, UBE2G2, CCDC68, RAPGEF3, RAB15,
BCL6B, CYP1B1, USP12, YY1AP1, ABHD2, ADRB1, CEACAM19, PLEKHM1P1, SNX1, DENND4B, MLLT6, ARHGAP31, FCAR, PHC2, KBTBD2, TOB2, RAPGEF5, ZNF750, RRAD, IL2RG, STARD8, TMEM70, GRB10, INPP1, PLA2G5
